Organism: Drosophila melanogaster
Source: Alliance of Genome Resources disease annotations
Evidence codes: IEA electronic annotation

Associated genes (1):
- CG15743 (uncharacterized protein): implicated via orthology, IEA based on BPNT2 (Hsa), Bpnt2 (Mmu)

Disease: chondrodysplasia with joint dislocations gPAPP type
An osteochondrodysplasia characterized by prenatal onset of disproportionate short stature, shortening of the limbs, joint hyperlaxity and/or dislocations, micrognathia, cleft palate, brachydactyly, short metacarpals, supernumerary carpal ossification centers and dysmorphic facial features that has material basis in homozygous or compound heterozygous mutation in the IMPAD1 gene on chromosome 8q12.
Identifier: DOID:0112224
Synonyms: BPNT2-RELATED CONDITION; GPAPP deficiency
Parent terms: is a autosomal recessive disease; is a osteochondrodysplasia; is a Joint Instability
